Gene list: pcna
Organism: Homo sapiens
Source: Harmonizome dataset GeneRIF Biological Term Annotations
Set type: biological term
Association: gene-biological term associations from literature-supported statements describing functions of genes
Measurement: association by literature curation
proliferating cell nuclear antigen. The protein encoded by this gene is found in the nucleus and is a cofactor of DNA polymerase delta. The encoded protein acts as a homotrimer and helps increase the processivity of leading strand synthesis during DNA replication. In response to DNA damage, this protein is ubiquitinated and is involved in the RAD6-dependent DNA repair pathway. Two transcript variants encoding the same protein have been found for this gene. Pseudogenes of this gene have been described on chromosome 4 and on the X chromosome. [provided by RefSeq, Jul 2008] (NCBI Entrez Gene Database, 5111)

Genes (150):
PDCD4, PTGS2, CDK2, IGF2BP3, PURA, HSPA1A, POLL, MAPK15, CA9, ATAD5, ERCC5, XRCC1, YBX1, POLK, CCNE1, ABL1, CTNNB1, CDH1, RCHY1, MSH6, PTTG1, CDKN1C, NTHL1, DDB1, CHAF1A,
RAD17, ZRANB3, CDKN1A, E2F3, PCLAF, TERT, CCND3, GADD45A, LIG1, RNF8, MAPK1, PARP1, MET, UBC, XPO1, AURKA, REV1, RAD18, HMGN1, POLD4, CCND1, FLT1, MKI67, PARP10, MSH3,
MAPK14, IGF1R, ATM, POLB, APEX1, SIVA1, KAT2B, CUL4B, RPA1, HLA-DQA1, CD44, MCM2, POLE, TOP2A, VEGFA, HUS1, GSK3B, GSTP1, ENDOG, XPA, IGF1, CDKN1B, FAM111A, FEN1, IGFBP7,
FANCD2, RPS6KA2, SHPRH, ANAPC2, TP73, KDR, TDG, CHEK1, HK2, WRN, AKT1, MUTYH, CBX1, PCNA, ISG15, MAPK8, CLSPN, CD34, HLTF, POLN, CDK1, ACTA2, CASP3, NEIL1, TNFAIP1,
UNG, EGFR, BRCA2, DTL, CSNK2B, PAXIP1, MDM2, H4C16, ERCC1, RAD9A, BIRC5, NFKB1, BCL2, POLH, MAPK3, CDKN2A, NCR2, NUDT15, SPRTN, BRCA1, ERBB2, RAD1, SLC2A1, PGR, VIM,
NME4, USP1, NET1, TP53, UBE2V2, XRCC5, RB1, POLD3, FXYD3, RAD23B, ESR1, KMT5A, CDT1, ICAM1, MSH2, REV3L, SHH, POLI, MLH1, FGF2, NME1, CUL4A, SMARCA4, POLD2, CDK9
